microRNA set: SPCS2
Species: Homo sapiens
Database: miEAA, miRTarBase mature

microRNAs (8):
- hsa-let-7e-5p
- hsa-miR-329-3p
- hsa-miR-362-3p
- hsa-miR-3941
- hsa-miR-4789-5p
- hsa-miR-5011-5p
- hsa-miR-603
- hsa-miR-8485
